460 min post first-cleavage Ce
Caenorhabditis elegans, WormBase development annotations

The time period encompassing the 460th minute post first cleavage at 20 Centigrade with respect to Sulston's lineage tree.

Identifier: WBls:0000571
Parent terms: is a occurrent; is a C. elegans life stage occurring during 1.5-fold embryo; part of 1.5-fold embryo Ce

Genes expressed at this stage: WBPaper00040986 (56):
alr-1, ama-1, attf-4, C25D7.10, C50F7.5, cdc-5L, ceh-16, ceh-21, ceh-41, ceh-43, ceh-6, cep-1, cnd-1, dhhc-10, die-1, dsl-1, egl-27, egl-5, elt-1, elt-6, eor-1, F21D5.9, fkh-4, gadr-1, ges-1,
glp-1, lin-26, lin-39, lsy-27, mab-5, madf-10, mnm-2, moe-3, myrf-2, nfyb-1, nhr-171, nhr-23, nhr-25, nhr-49, nhr-68, nhr-69, pal-1, pgp-3, pha-4, R144.3, rad-54.L2, rbm-26, saeg-2, sdz-28, sup-37,
swsn-7, tbx-8, tps-2, ttx-3, unc-130, zip-8
